Urotrichus talpoides: curated Gene Ontology annotations
Source: UniProt-GOA
Evidence codes: ISS sequence or structural similarity

NADH dehydrogenase (ubiquinone) activity (molecular function, GO:0008137)
- MT-ND4L (NADH-ubiquinone oxidoreductase chain 4L): enables, ISS
- MT-ND6 (NADH-ubiquinone oxidoreductase chain 6): enables, ISS

mitochondrial inner membrane (cellular component, GO:0005743)
- MT-CYB (Cytochrome b): located in, ISS
- MT-ND4L: located in, ISS
- MT-ND6: located in, ISS

respiratory chain complex I (cellular component, GO:0045271)
- MT-ND4L: part of, ISS

mitochondrial electron transport, NADH to ubiquinone (biological process, GO:0006120)
- MT-ND6: involved in, ISS

mitochondrial respiratory chain complex I assembly (biological process, GO:0032981)
- MT-ND6: involved in, ISS
